GO term: WD40-repeat domain binding
Species: Rattus norvegicus
Database: Gene Ontology annotations
Description: Binding to a WD40 repeat domain of a protein. The WD40 repeat is a short structural motif of approximately 40 amino acids, often terminating in a tryptophan-aspartic acid (W-D) dipeptide. Several of these repeats are combined to form a type of protein domain called the WD domain.
Identifier: GO:0071987
Synonyms: beta-transducin repeat domain binding; WD domain binding
Parent terms: is a protein domain specific binding
Aspect: molecular function
Evidence codes: IEA electronic annotation; ISO sequence orthology; ISS sequence or structural similarity

Genes annotated directly (3):
- Usp47 (ubiquitin specific peptidase 47): enables, IEA; ISO
- Cdc5l (cell division cycle 5-like): enables, ISS; ISO
- Myb (MYB proto-oncogene, transcription factor): enables, IEA; ISO

Genes annotated directly: enables, ISO (4):
- Cct6a (chaperonin containing TCP1 subunit 6A)
- Ddb1 (damage-specific DNA binding protein 1)
- Map1s (microtubule-associated protein 1S)
- Terc (telomerase RNA component)
